Organism: Canis lupus familiaris
Source: Gene Ontology annotations
Aspect: molecular function
Evidence codes: IBA biological aspect of ancestor; IEA electronic annotation

Genes annotated directly (3):
- RARS2 (arginyl-tRNA synthetase 2, mitochondrial): enables, IEA; IBA
- RARS1 (arginyl-tRNA synthetase 1): enables, IEA; IBA
- DALRD3 (DALR anticodon binding domain containing 3): enables, IEA

GO term: arginine-tRNA ligase activity
Catalysis of the reaction: ATP + L-arginine + tRNA(Arg) = AMP + diphosphate + L-arginyl-tRNA(Arg).
Identifier: GO:0004814
Synonyms: arginyl-tRNA synthetase activity
Parent terms: is a aminoacyl-tRNA ligase activity
